Organism: Homo sapiens
Source: Enrichr library GO Cellular Component 2026
Set type: genes annotated to a Gene Ontology cellular component
Resource: http://www.geneontology.org/

Genes (33):
CD2BP2, DDX23, EFTUD2, LSM2, LSM3, LSM4, LSM5, LSM6, LSM7, LSM8, PPIH, PRPF18, PRPF3, PRPF31, PRPF4, PRPF6, PRPF8, SART1, SART3, SNRNP200, SNRPB, SNRPD1, SNRPD2, SNRPD3, SNRPE,
SNRPF, SNRPG, SNRPN, SNU13, TXNL4A, TXNL4B, USP39, ZMAT2

Set: U4/U6 X U5 tri-snRNP Complex (GO:0046540)
